BLOOD MODULE 3 3 INFLAMMATION 2
Homo sapiens, SignatureDB (Staudt laboratory)

Genes (236):
- ACER3
- ACSS2
- AGTPBP1
- AGTRAP
- ALDH3B1
- ALDOA
- ALOX5
- SOWAHC
- ANPEP
- ANXA2
- AOAH
- AP1S2
- AP2S1
- APP
- ARAP3
- ARPC3
- ASAH1
- ASAP1
- ASGR2
- ATG3
- ATG7
- ATP6AP1
- ATP6V1A
- ATP6V1G1
- VSIR
- DNAAF9
- TRIQK
- ABITRAM
- CACNA2D4
- CAMKK2
- CAPZA2
- CAST
- CCNY
- CCPG1
- CD36
- RHOV
- CIDEB
- CKAP4
- CKLF
- CLCN5
- CLEC4A
- CMTM6
- COMMD9
- CORO1C
- COTL1
- CPM
- CPNE2
- CPNE8
- CR1
- CRAT
- CREB5
- CRTAP
- CSF3R
- CTSB
- CTSS
- CUX1
- DAPK1
- DENND1A
- DNASE1L1
- DSC2
- DYSF
- EIF4E2
- EIF4E3
- ENTPD1
- ETHE1
- EVI2B
- F11R
- F5
- OTULINL
- FBN2
- FBXL5
- FCGRT
- FCHO2
- FLOT2
- FUCA2
- GLIPR1
- GM2A
- GNS
- GORASP1
- GPX1
- GSTO1
- GSTP1
- GYG1
- MACROH2A1
- HADHB
- HAL
- HAUS4
- HEBP1
- HGSNAT
- HIP1
- HMOX1
- HSBP1
- IL10RB
- IL13RA1
- IL18
- IMPA2
- INSR
- IRAK3
- ITGAM
- KBTBD11
- KIAA0930
- KLHL18
- LAMP2
- LAT2
- LDLRAD3
- LEPROT
- LMO2
- LOC100128822
- LOC100505702
- LOC100507520
- LOC100509635
- LOC286052
- LOC375190
- LPCAT2
- LRP1
- LRRFIP2
- LTA4H
- LY75-CD302
- LY96
- LYN
- MAML3
- MAP3K3
- MAPKAPK3
- MBOAT1
- MEGF9
- METTL22
- METTL9
- MFSD1
- MGST1
- MGST2
- MLX
- MPP7
- MTMR14
- MTX1
- MYO1F
- NAAA
- NAIP
- NANS
- NAPRT
- NCF4
- NEK6
- NEU1
- NFAM1
- NPL
- NUMB
- OAZ1
- ORAI3
- OS9
- PADI4
- PAK1
- PDLIM2
- PDXK
- CPQ
- PGD
- PGLS
- PLOD1
- PLOD3
- PLXNC1
- PPT1
- PRKCD
- PSMA1
- PSTPIP1
- PSTPIP2
- PXK
- PYCARD
- PYGL
- QKI
- QPCT
- RAB32
- RAB3D
- RASSF2
- RBM47
- RGS19
- RHOG
- RHOU
- RNASE4
- RNPEP
- RPH3A
- RRAGD
- RTN3
- RTN4
- RXRA
- S100A12
- SAT2
- SEC11A
- SEMA3C
- MSRB1
- SERPINB1
- SETD3
- SGMS2
- SH3BGRL
- SH3TC1
- SKAP2
- SLC11A1
- SLC12A9
- SLC36A4
- SMARCD3
- SNAP29
- SNX10
- SNX27
- SORT1
- SPINT2
- SPOPL
- SQOR
- STX10
- STX12
- STX3
- SULT1A1
- SULT1A2
- TALDO1
- TAX1BP3
- TBC1D8
- TCEAL4
- TCIRG1
- TDRD9
- TFEB
- TGOLN2
- TKT
- TM6SF1
- TMEM170B
- CDC50A
- TP53I3
- TPD52L2
- TPI1
- TSPO
- TTC7A
- VCAN
- VMP1
- VNN1
- CHMP3
- WDFY3
- WLS
- YIPF3
- ZDHHC7
- ZYG11B
- ZYX
